Relations of Homo sapiens ECE1 in curated interaction databases, through Pathway Commons

ECE1 interacts with AGT (BioGRID) [PMID 18039931]; ANKFY1 (BioGRID) [PMID 34079125]; AQP3 (BioGRID) [PMID 33961781]; ARF6 (BioGRID) [PMID 34079125]; BICD2 (BioGRID) [PMID 28718761]; BRICD5 (BioGRID) [PMID 33961781]; CALCA (BioGRID) [PMID 18039931]; CANX (IntAct/BioGRID) [PMID 29568061, 35271311]; CAV1 (BioGRID) [PMID 34079125]; CD1B (BioGRID) [PMID 33961781]; CD81 (IntAct) [PMID 32900848]; CEACAM8 (BioGRID) [PMID 33961781]; CFTR (IntAct) [PMID 36012204]; CLEC12B (BioGRID) [PMID 33961781]; CLEC2B (BioGRID) [PMID 33961781]; CLGN (BioGRID) [PMID 33961781]; CLK1 (BioGRID) [PMID 26167880]; CLK2 (IntAct/BioGRID) [PMID 25416956, 32296183]; COMTD1 (BioGRID) [PMID 33961781]; CRIPTO (BioGRID) [PMID 33961781]; CST11 (BioGRID) [PMID 33961781]; CYSRT1 (IntAct/BioGRID) [PMID 32296183]; DBN1 (BioGRID) [PMID 22939629]; DEFB109B (BioGRID) [PMID 33961781]; DNAJC5 (BioGRID) [PMID 22939629].
ECE1 interacts with DUOXA2 (BioGRID) [PMID 33961781]; ECEL1 (BioGRID) [PMID 33961781]; EDDM3A (BioGRID) [PMID 33961781]; EDN1 (HPRD) [PMID 10438732]; ENTPD2 (BioGRID) [PMID 33961781]; FAF2 (BioGRID) [PMID 22939629]; FBXO2 (BioGRID) [PMID 33961781]; FBXO6 (BioGRID) [PMID 22268729, 32409323]; FHIP1A (IntAct) [PMID 34882091]; FHIP1B (IntAct) [PMID 34882091]; FKBP10 (BioGRID) [PMID 22939629]; FUT3 (IntAct/BioGRID) [PMID 28514442, 33961781]; FUT8 (BioGRID) [PMID 33961781]; HLA-DPA1 (BioGRID) [PMID 33961781]; HLA-DPB1 (BioGRID) [PMID 33961781]; HLA-G (BioGRID) [PMID 33961781]; KCNK3 (IntAct) [PMID 36012204]; KNG1 (BioGRID) [PMID 18039931]; KRTAP1-3 (IntAct/BioGRID) [PMID 32296183]; KRTAP10-1 (BioGRID) [PMID 25416956]; KRTAP10-5 (IntAct/BioGRID) [PMID 25416956]; KRTAP10-8 (IntAct/BioGRID) [PMID 32296183]; LAMP1 (IntAct/BioGRID) [PMID 29568061]; LAMP3 (BioGRID) [PMID 34079125]; LAMTOR1 (BioGRID) [PMID 34079125].
ECE1 interacts with LAMTOR2 (BioGRID) [PMID 22939629]; LGALS1 (BioGRID) [PMID 33961781]; LGALS3 (IntAct/BioGRID) [PMID 24755837, 28514442, 33961781]; LGALS8 (IntAct/BioGRID) [PMID 28514442, 33961781]; LGALS9 (IntAct/BioGRID) [PMID 28514442, 33961781]; LLCFC1 (BioGRID) [PMID 33961781]; LRRC32 (BioGRID) [PMID 33961781]; LYPD1 (BioGRID) [PMID 33961781]; LYZL1 (BioGRID) [PMID 33961781]; MTDH (BioGRID) [PMID 22199357]; MTNR1A (IntAct/BioGRID) [PMID 26514267]; MYOC (BioGRID/HPRD) [PMID 16289162]; NCR3 (BioGRID) [PMID 33961781]; NPB (IntAct/BioGRID) [PMID 28514442, 33961781]; NRAS (IntAct/BioGRID) [PMID 30194290]; PATE1 (BioGRID) [PMID 33961781]; PCDHA9 (BioGRID) [PMID 33961781]; PDGFRA (BioGRID) [PMID 33961781]; PKD1L1-AS1 (IntAct/BioGRID) [PMID 28514442]; PRG2 (BioGRID) [PMID 33961781]; PTCH1 (BioGRID) [PMID 33961781]; PTPRK (IntAct/BioGRID) [PMID 26186194, 28514442, 33961781]; RAB11A (BioGRID) [PMID 34079125, 37232246]; RAB25 (BioGRID) [PMID 37232246]; RAB2A (BioGRID) [PMID 34079125].
ECE1 interacts with RAB35 (BioGRID) [PMID 34079125]; RAB4A (BioGRID) [PMID 34079125]; RAB5A (BioGRID) [PMID 34079125]; RAB5C (BioGRID) [PMID 34079125]; RAB7A (BioGRID) [PMID 34432599]; RAB9A (BioGRID) [PMID 34079125]; RAC3 (BioGRID) [PMID 31871319]; RLN1 (BioGRID) [PMID 33961781]; RPL19 (BioGRID) [PMID 22939629]; RPS26 (BioGRID) [PMID 22939629]; RPSA (BioGRID) [PMID 22939629]; SDF2L1 (BioGRID) [PMID 33961781]; SFTPC (BioGRID) [PMID 33961781]; SSR4 (BioGRID) [PMID 22939629]; ST8SIA5 (BioGRID) [PMID 33961781]; STX7 (BioGRID) [PMID 34079125]; SUSD4 (IntAct/BioGRID) [PMID 28514442, 33961781]; TGOLN2 (BioGRID) [PMID 35696571]; TMEM106A (BioGRID) [PMID 33961781]; TMEM106B (BioGRID) [PMID 33545068]; TMPRSS11B (BioGRID) [PMID 34709727]; TMPRSS2 (BioGRID) [PMID 34709727]; TMPRSS4 (BioGRID) [PMID 34709727]; TOP3B (BioGRID) [PMID 35748872]; TRGV3 (BioGRID) [PMID 33961781].
ECE1 interacts with TRIM67 (BioGRID) [PMID 36215168]; UGT1A7 (BioGRID) [PMID 33961781]; VIRMA (BioGRID) [PMID 29507755]; VMA21 (BioGRID) [PMID 22939629].